Relations of Homo sapiens RBM3 in MSigDB transcription factor motif sets, through Pathway Commons

RBM3 has its expression controlled by AR; ATF3; MYC; MYCN; MYOD1; NFE2L1; NKX2-1; NR3C1; PAX2; PAX4; PCBP1; PGR; TCF3; YY1.